GO term: bone development
Species: Bos taurus
Database: Gene Ontology annotations
Description: The process whose specific outcome is the progression of bone over time, from its formation to the mature structure. Bone is the hard skeletal connective tissue consisting of both mineral and cellular components.
Identifier: GO:0060348
Parent terms: is a animal organ development; part of skeletal system development
Child terms with annotated genes: deltoid tuberosity development (2); bone marrow development (4); bone morphogenesis (30); bone maturation (10); bone growth (9); mesenchymal cell differentiation involved in bone development (1)
Aspect: biological process
Evidence codes: IBA biological aspect of ancestor; IDA direct assay; IEA electronic annotation; ISS sequence or structural similarity

Genes annotated directly (9):
- BGLAP (bone gamma-carboxyglutamate protein): involved in, IEA; IBA
- EPYC (epiphycan): involved in, IBA
- GJA1 (gap junction protein alpha 1): involved in, ISS; IEA
- MYOC (myocilin): involved in, ISS
- OGN (osteoglycin): involved in, IBA
- OPTC (opticin): involved in, IBA
- SULF1 (sulfatase 1): involved in, ISS; IEA
- TGM2 (transglutaminase 2): involved in, IDA PMID:9880554
- VKORC1 (vitamin K epoxide reductase complex subunit 1): involved in, IEA; ISS

Genes annotated directly: involved in, IEA (11):
BMP6, BMPR1B, CCN4, LRP5, MAPK11, PPIB, RARG, SH3PXD2B, SLC10A7, SULF2, WNT1

Further genes annotated to more specific terms (45):
ACTN3, ADAMTS12, ANXA6, ATF2, ATG9A, BMP4, CCDC154, CER1, COL13A1, CYP26B1, DDR2, EBP, EVC, FGFR3, FOXC1, FREM1, HOXA11, IFITM5, IGF1, INPPL1, LEP, LEPR, LRRC17, LTF, MBTPS2,
MEF2C, MEGF8, MMP13, NEUROG1, NPPC, OSR2, PHOSPHO1, PLXNB1, PTPRC, RAB23, RANBP3L, RHOA, RYR1, SBDS, SCX, SEMA4D, SOX9, TFAP2A, TIFAB, TWIST1
